# GO0005381 iron ion transmembrane transporter activity

Organism: Mus musculus
Source: miEAA, miRWalk GO mature

microRNAs (4):
mmu-miR-122-5p mmu-miR-124-3p mmu-miR-15a-5p mmu-miR-362-5p
